Compound: Kinome_632
Species: Homo sapiens
Database: DSigDB
Evidence: kinase inhibitor profiling, Roche panel

Targets (1):
- AURKB (aurora kinase B): Ki 1.25893 nM
